Organism: Rattus norvegicus
Source: Reactome, Enrichment Map gene sets
Note: members projected from human orthologs

Genes (7):
Dcakd, Pank1, Ppcdc, Pank2, Pank3, Coasy, Ppcs

Pathway: Coenzyme A biosynthesis
Identifier: 10184985
